# Pyrimidine metabolism

Organism: Homo sapiens
Source: EHMN, ConsensusPathDB

Genes (135):
POLG, ARCN1, ENTPD3, DCK, NUP155, NME4, POLN, TENT4A, POLR2F, NUP58, NUP54, POLD2, TXNRD2, NUP210, POLR2A, RFC5, POLR3H, RRM2B, SLC29A3, POLR2E, POLR3B, POLR3C, SLC28A2, NUP35, KYAT1,
COPA, POLR2B, POLR2C, NUP62CL, PNPT1, POLM, NUP62, POLQ, POLE, POLB, POLR2G, PUS1, SLC28A1, POLR3K, NUP50, ENPP1, POLD4, REV3L, NT5M, NT5C3A, ENPP3, POLR3D, SLC35A1, POLR2K, POLR3F,
POLG2, NME1-NME2, POLR1D, AK4, POLA1, SLC25A19, NUP107, NUP214, NME1, DUT, NUP98, NT5C1B, NUP88, NUP85, POLE3, NUP43, ENTPD1, POLE2, CDA, COPB1, POLD1, POLR2J, NUP205, POLE4, POLR1C,
NME2, SLC28A3, ENTPD5, POLR2L, SLC29A2, ENPP2, COPE, ENTPD4, POLRMT, TXNRD1, NT5C, NT5C1B-RDH14, POLA2, NUP37, POLR1H, POLR2D, MOXD1, NUP153, POLI, COPB2, NUP133, AK3, CMPK1, TYMP, PKM,
POLK, DHODH, ENTPD6, NT5C2, POLR2I, NUP210L, DBH, TK2, NUP42, POLR1E, RANBP2, POLR3A, NUP160, UPP2, POLD3, CANT1, POLR2H, POLR3GL, POLL, ENTPD8, SLC32A1, POLR3G, COPG1, NUP188, COPG2,
POLR1A, NUP93, POLH, SLC29A1, NT5C1A, POLR3E, TUT1, NT5E, AQP8, POLR1B
